Gene list: peptic esophagitis
Species: Homo sapiens
Database: Harmonizome dataset DISEASES Text-mining Gene-Disease Association Evidence Scores
Set type: disease
Association: gene-disease associations from automated text-mining of biomedical literature
Measurement: association by text-mining

Genes (71):
- ATP12A (ATPase H+/K+ transporting non-gastric alpha2 subunit)
- ATP4A (ATPase H+/K+ transporting subunit alpha)
- HRH2 (histamine receptor H2)
- GAST (gastrin)
- CYP2C19 (cytochrome P450 family 2 subfamily C member 19)
- EPC2 (enhancer of polycomb 2)
- DNAH8 (dynein axonemal heavy chain 8)
- PGC (progastricsin)
- CDX2 (caudal type homeobox 2)
- MUSTN1 (musculoskeletal, embryonic nuclear protein 1)
- HTR4 (5-hydroxytryptamine receptor 4)
- LCT (lactase)
- IL1B (interleukin 1 beta)
- CLDN3 (claudin 3)
- CXCL8 (C-X-C motif chemokine ligand 8)
- LMO7 (LIM domain 7)
- MLN (motilin)
- SOD2 (superoxide dismutase 2)
- PCNA (proliferating cell nuclear antigen)
- CLDN1 (claudin 1)
- MPO (myeloperoxidase)
- CLDN7 (claudin 7)
- PTGS2 (prostaglandin-endoperoxide synthase 2)
- THAP3 (THAP domain containing 3)
- REXO1L1P (REXO1 like 1, pseudogene)
- CXCR1 (C-X-C motif chemokine receptor 1)
- CLDN14 (claudin 14)
- CAT (catalase)
- DNASE2 (deoxyribonuclease 2, lysosomal)
- IFNE (interferon epsilon)
- DKK4 (dickkopf Wnt signaling pathway inhibitor 4)
- PLEKHN1 (pleckstrin homology domain containing N1)
- DVL3 (dishevelled segment polarity protein 3)
- NBPF1 (NBPF member 1)
- ASMT (acetylserotonin O-methyltransferase)
- MYO9B (myosin IXB)
- RPL13A (ribosomal protein L13a)
- MUC5B (mucin 5B, oligomeric mucus/gel-forming)
- POMP (proteasome maturation protein)
- IL18RAP (interleukin 18 receptor accessory protein)
- EPHA4 (EPH receptor A4)
- OCM2 (oncomodulin 2)
- GH2 (growth hormone 2)
- P4HTM (prolyl 4-hydroxylase, transmembrane)
- OCLN (occludin)
- NOX5 (NADPH oxidase 5)
- AANAT (aralkylamine N-acetyltransferase)
- OCM (oncomodulin)
- MLNR (motilin receptor)
- WNT3 (Wnt family member 3)
- CENPS (centromere protein S)
- TMEM51 (transmembrane protein 51)
- NOS2 (nitric oxide synthase 2)
- TP53 (tumor protein p53)
- TFF2 (trefoil factor 2)
- MUC2 (mucin 2, oligomeric mucus/gel-forming)
- ALOX15 (arachidonate 15-lipoxygenase)
- KRT7 (keratin 7)
- PYY (peptide YY)
- ALB (albumin)
- STYK1 (STY kinase 1)
- NPS (neuropeptide S)
- CCL26 (C-C motif chemokine ligand 26)
- CDX1 (caudal type homeobox 1)
- DKK1 (dickkopf Wnt signaling pathway inhibitor 1)
- TSLP (thymic stromal lymphopoietin)
- AGR2 (anterior gradient 2, protein disulphide isomerase family member)
- SST (somatostatin)
- GCG (glucagon)
- GRHL1 (grainyhead like transcription factor 1)
- GSTP1 (glutathione S-transferase pi 1)
